GO term: succinate metabolic process
Species: Canis lupus familiaris
Database: Gene Ontology annotations
Description: The chemical reactions and pathways involving succinate, also known as butanedioate or ethane dicarboxylate, the dianion of succinic acid. Succinate is an important intermediate in metabolism and a component of the TCA cycle.
Identifier: GO:0006105
Synonyms: succinate metabolism
Parent terms: is a dicarboxylic acid metabolic process
Child terms with annotated genes: GABA shunt (4)
Aspect: biological process
Evidence codes: IEA electronic annotation

Genes annotated directly (1):
- SDHA (succinate dehydrogenase complex flavoprotein subunit A): involved in, IEA

Further genes annotated to more specific terms (4):
- ABAT (4-aminobutyrate aminotransferase)
- GAD2 (glutamate decarboxylase 2)
- GAD1 (glutamate decarboxylase 1)
- ALDH5A1 (aldehyde dehydrogenase 5 family member A1)
